# MP_REDUCED_LONG_TERM_DEPRESSION

Organism: Mus musculus
Source: MSigDB 2026.2.Mm, Mammalian Phenotype Ontology

less than the normal, persistent activity-dependent decrease in synaptic efficacy between neurons, often following slow, weak stimulation of CA1 neurons

Members (43):
Adgrb1, Akap5, Arhgef9, Camk2a, Camk4, Cd247, Cdk5r1, Chrm1, Cnr1, Cspg5, Dlgap4, Foxp2, Ftsj1, Gfap, Grid2, Grm1, Grm2, Kif17, Kif3b, Lama2, Lrrc7, Myo5a, Nsf, Pink1, Plcb4,
Ppp1r9b, Prex1, Prkar1b, Ptpn4, Ralbp1, Raver1, Rbfox3, Scn4b, Shank2, Shank3, Srcin1, St8sia4, Tor1a, Trpv1, Ube2a, Vgf, Wasf1, Wwc1

Exact source: MP:0001475
